Organism: Mus musculus
Source: Gene Ontology annotations
Aspect: cellular component
Evidence codes: IBA biological aspect of ancestor; IEA electronic annotation; ISO sequence orthology; TAS traceable author statement

Genes annotated directly (4):
- Cbfb: part of, TAS PMID:18258917; IBA; IEA; ISO
- Runx1: part of, TAS PMID:18258917; ISO
- Runx2: part of, ISO
- Runx3: part of, TAS PMID:18258917; IEA; ISO

GO term: core-binding factor complex
A heterodimeric transcription factor complex that contains an alpha subunit (Runx1, Runx2 or Runx3 in human) that binds DNA and a non-DNA-binding beta subunit (CBFbeta), and binds to a consensus sequence 5'-YGYGGTY-3' found in several enhancers and promoters; the beta subunit enhances the DNA binding of the alpha subunit.
Identifier: GO:0016513
Synonyms: CBF complex
Parent terms: is a RNA polymerase II transcription regulator complex
